RS 86
Homo sapiens, Probes & Drugs

Targets (5):
- CHRM1 (cholinergic receptor muscarinic 1): biochemical pActivity 6.4
- CHRM2 (cholinergic receptor muscarinic 2): biochemical pActivity 6.37
- CHRM3 (cholinergic receptor muscarinic 3): biochemical pActivity 6.37
- CHRM4 (cholinergic receptor muscarinic 4): biochemical pActivity 6.4
- CHRM5 (cholinergic receptor muscarinic 5): biochemical pActivity 6.4
